regulation of protein modification process
Homo sapiens, Harmonizome dataset GO Biological Process Annotations 2023

Any process that modulates the frequency, rate or extent of the covalent alteration of one or more amino acid residues within a protein. (Gene Ontology, GO_0031399)

Link: http://amigo.geneontology.org/amigo/term/GO_0031399
Set type: biological process
Association: gene-biological process associations from curated gene annotations
Measurement: association by literature curation

Genes (46):
- ABCA2 (ATP binding cassette subfamily A member 2)
- ACER2 (alkaline ceramidase 2)
- ASPSCR1 (ASPSCR1 tether for SLC2A4, UBX domain containing)
- ATG10 (autophagy related 10)
- ATG101 (autophagy related 101)
- ATG13 (autophagy related 13)
- ATG14 (autophagy related 14)
- ATG7 (autophagy related 7)
- CADM4 (cell adhesion molecule 4)
- CCAR2 (cell cycle and apoptosis regulator 2)
- CCDC88A (coiled-coil and HOOK domain protein 88A)
- CCDC88C (coiled-coil and HOOK domain protein 88C)
- CDH5 (cadherin 5)
- CORO1C (coronin 1C)
- FER (FER tyrosine kinase)
- FKTN (fukutin)
- FLCN (folliculin)
- FN1 (fibronectin 1)
- FNIP1 (folliculin interacting protein 1)
- FNIP2 (folliculin interacting protein 2)
- GRM5 (glutamate metabotropic receptor 5)
- HPF1 (histone PARylation factor 1)
- HSPB1 (heat shock protein family B (small) member 1)
- IGF1 (insulin like growth factor 1)
- KDM4D (lysine demethylase 4D)
- LYN (LYN proto-oncogene, Src family tyrosine kinase)
- NDUFS4 (NADH:ubiquinone oxidoreductase subunit S4)
- NOP53 (NOP53 ribosome biogenesis factor)
- PHIP (PHIP subunit of CUL4-Ring ligase complex)
- PIN1 (peptidylprolyl cis/trans isomerase, NIMA-interacting 1)
- PLXNB2 (plexin B2)
- PPIB (peptidylprolyl isomerase B)
- PPP1R16B (protein phosphatase 1 regulatory subunit 16B)
- PPP2CA (protein phosphatase 2 catalytic subunit alpha)
- PTK2 (protein tyrosine kinase 2)
- RABL3 (RAB, member of RAS oncogene family like 3)
- RB1CC1 (RB1 inducible coiled-coil 1)
- ROPN1 (rhophilin associated tail protein 1)
- ROPN1B (rhophilin associated tail protein 1B)
- ROPN1L (rhophilin associated tail protein 1 like)
- SESN2 (sestrin 2)
- SOCS1 (suppressor of cytokine signaling 1)
- SPRED1 (sprouty related EVH1 domain containing 1)
- SPRED2 (sprouty related EVH1 domain containing 2)
- STAT2 (signal transducer and activator of transcription 2)
- ULK1 (unc-51 like autophagy activating kinase 1)
